Organism: Mus musculus
Source: Mouse Genome Informatics, Mammalian Phenotype annotations of single-gene genotypes

Genes whose perturbation gives this phenotype (5):
- Asb4 (ankyrin repeat and SOCS box-containing 4): Asb4<tm1.2Cpat>/Asb4<tm1.2Cpat> PMID:24586788
- Cd36 (CD36 molecule): Cd36<tm1Mfe>/Cd36<tm1Mfe> PMID:11988484
- F2r (coagulation factor II thrombin receptor): F2r<tm1Pago>/F2r<tm1Pago> PMID:8972001
- Klf3 (Kruppel-like transcription factor 3 (basic)): Klf3<m1Cmhd>/Klf3<+> PMID:23874215
- Pdlim5 (PDZ and LIM domain 5): Pdlim5<tm1.1Chen>/Pdlim5<tm1.1Chen> PMID:20538684

Further genes annotated to more specific terms (6):
- Clock (clock circadian regulator)
- Mir204 (microRNA 204)
- Bmal1 (basic helix-loop-helix ARNT like 1)
- Ptgs1 (prostaglandin-endoperoxide synthase 1)
- Tph2 (tryptophan hydroxylase 2)
- Acvrl1 (activin A receptor, type II-like 1)

Phenotype: abnormal blood pressure regulation
any anomaly in the process that modulates the force with which blood travels through the circulatory system, which is controlled by a balance of processes that increase pressure and decrease pressure
Identifier: MP:0010695
Synonyms: abnormal blood pressure homeostasis; abnormal control of blood pressure; abnormal regulation of blood pressure
Parent terms: is a abnormal cardiovascular system physiology
Child terms with annotated genes: abnormal systemic arterial blood pressure regulation (6); abnormal renal arterial blood pressure regulation (1)
